subthalamus development
Rattus norvegicus, Gene Ontology annotations

The process whose specific outcome is the progression of the subthalamus over time, from its formation to the mature structure. The subthalamus is the anterior part of the diencephalon that lies between the thalamus, hypothalamus, and tegmentum of the mesencephalon, including subthalamic nucleus, zona incerta, the fields of Forel, and the nucleus of ansa lenticularis.

Identifier: GO:0021539
Parent terms: is a animal gross anatomical part developmental process; part of diencephalon development
Child terms with annotated genes: subthalamic nucleus development (1)
Aspect: biological process
Evidence codes: IEA electronic annotation; ISO sequence orthology

Genes annotated directly (1):
- Uqcrq (ubiquinol-cytochrome c reductase, complex III subunit VII): involved in, IEA; ISO

Further genes annotated to more specific terms (1):
- Pitx2 (paired-like homeodomain 2)
